GO term: nuclear membrane fusion involved in karyogamy
Species: Candida dubliniensis CD36
Database: Gene Ontology annotations
Description: The joining of 2 or more lipid bilayer membranes that surround the nucleus during the creation of a single nucleus from multiple nuclei.
Identifier: GO:0048288
Parent terms: is a nuclear membrane fusion; part of karyogamy
Aspect: biological process
Evidence codes: IEA electronic annotation

Genes annotated directly (1):
- CD36_61060 (putative karyogamy protein): acts upstream of or within, IEA
